# CDX2 (caudal type homeobox 2)

Organism: Homo sapiens
Source: ChEA3 tissue library, lung
Content: genes co-expressed with the factor in samples of this tissue

Co-expressed genes (300):
EFNA2 ADRA2C HOXC10 PIP5K1A SF3B4 PDX1 HOXD11 GATA4 ZNF687 ILF2 GSTP1 KISS1R HOXD3 GSC MCIDAS RHOV GLTPD2 SRP54 CHST13 IL22RA1 TFAP2A RFC5 VIL1 TARS2 GBX2
RRM2 PKMYT1 DHX37 BRMS1L ALYREF ENSA RAD54L VPS72 INCENP CTTN HNRNPAB GNAT1 CDHR5 SYT6 VAX2 ANP32E NKX2-3 DNMT3B CDH17 CHTF18 USH1C ENTPD2 HES1 BLM CDCA8
CRTC2 TDRKH PUS1 BP-2171C21.6 MMP17 PRMT2IP GPHN C2CD4C CLRN3 ISL2 RTEL1 SNRNP200 DNAJC11 H2AC3P PSMD4 C2orf72 LRPPRC CDC45 EZH2 TROAP DENND4B NKX2-8 B4GALNT1 GATAD2B AC018641.7
WDR4 RTN4RL2 FADD RPS6KB2 CDH24 CTPS1 HJURP MTNR1A AJM1 SLC39A1 ANKRD63 TCHH MYO1A HOXC11 KIFC1 DDX12P GAPDH CDCA3 MFSD12 USP39 RAD51AP1 H1-0 CTD-2139B15.1 HPD LYSMD1
HNRNPA0 MRPL9 PITX3 PRDM13 AURKB A1CF UBE2S RFC3 WT1 FOXL2 SF3A2 HAPLN2 RP11-474G23.1 KIF4B H1-10 MSH2 HOXD9 PCDHA12 FEV DUSP9 DBF4B ORC1 CDCA2 CALR3 RNF31
RP11-49P4.7 PTPRH TPCN2 CLN6 NCAPG2 TEDC2 ACAD9 BUB1B CGN RP11-22B23.1 RCC1 SETDB1 ATXN7L2 OR10AE3P CCDC137 NCAPH TRAIP NOP2 HNRNPA2B1 GJB7 MACROH2A2 AC005307.3 PTBP1 CKS1B WDR70
HROB LDHB ALPI CACTIN NCAPD3 FOXA1 KREMEN2 MNX1 CTB-60B18.22 RP11-35N6.6 PSMB4 TICRR AKAP1 CERS2 IGF2BP3 AC006486.9 IQGAP3 PRORP CDK8 NDOR1 FANCG SART3 PHGR1 SACK1D DAP3
AC145212.1 RP11-53M11.5 PTCD3 EDC3 RP11-475E11.9 CERS6 FARP2 UNCX ECI1 PAQR4 SNRPA MELK BCL2L12 FOXO1B MCM10 TEDC1 PCDHA11 UBE2T H2BC13 NUAK2 LRP5 UFSP1 RP11-109L13.5 AC006538.4 PSMD1
C11orf86 ZNF775 ZNRF2P3 RBM15 POLD1 TDG KLF2P3 TFAP2C IER5L BAAT FANCA RP11-96L14.8 DDN WNT10B IPO4 ID3 ANAPC7 GARIN5A HNRNPM HIC2 POLR2A PRCC NUCLEOLIN SMG5 TK1
MECR BUB1 RP11-977G19.10 DACT2 SRSF9 HCN2 OR8B9P SLC5A11 HNF4A BOLA2P1 SRSF10 ZSWIM5 EXOSC3 ZNF786 BMF NOC4L HMG20B GTSE1 KRT78 RNGTT MYBBP1A ABCC11 TELO2 MARK2 PPFIA1
VARS1 HCN3 C19orf81 NUP43 BAZ1A OAT DDX46 CT62 CRYBG2 SRSF2 CTB-14A14.2 IRF2BPL SUPT16H TMEM217 SLC45A1 CBX8 CIDEC SMARCD1 RP5-862P8.3 CLSPN WRAP53 NPLOC4 KCNK15 PAK4 DDX1
MYO19 RPTOR F7 WDR62 POLR2D AF131216.1 TAF13 EPN3 KRT18 ALK DTD2 DENND1A ZNF282 MUC2 THUMPD2 BRME1 KHDC4 KIF1A CYP1A1 PDSS1 CDC6 VPS45 PPAN RHBDD3 PUS7
